# DNA polymerase binding

Organism: Schizosaccharomyces pombe
Source: Gene Ontology annotations
Aspect: molecular function
Evidence codes: IBA biological aspect of ancestor

Binding to a DNA polymerase.

Genes annotated directly (1):
- cdt1 (DNA replication licensing factor Cdt1): enables, IBA

Identifier: GO:0070182
Parent terms: is a enzyme binding
